Organism: Rattus norvegicus
Source: miEAA, GO Annotations indirect mature

microRNAs (4):
- rno-miR-132-3p
- rno-miR-145-5p
- rno-miR-450a-5p
- rno-miR-124-3p

microRNA set: positive regulation of dendritic spine development (GO:0060999)
